# Aspartic Acid

Organism: Homo sapiens
Source: Enrichr library IDG Drug Targets 2022
Set type: protein targets of a drug or compound
Resource: https://drugcentral.org/

Genes (20):
GRIN3B, ASPA, ASS1, GRIN2D, GRIN2B, SLC1A1, GRIN1, GOT1, ACY1, ASNS, GRIN2C, GRIN3A, GRIN2A, SLC1A3, SLC25A12, SLC1A2, GOT2, ASPH, SLC25A13, SLC1A6
